GO term: pituitary adenylate cyclase-activating polypeptide receptor activity
Species: Bos taurus
Database: Gene Ontology annotations
Description: A G protein-coupled receptor that interacts with pituitary adenylate cyclase-activating polypeptide.
Identifier: GO:0001634
Synonyms: PACAP receptor; pituitary adenylate cyclase activating polypeptide receptor; pituitary adenylate cyclase activating protein receptor activity; pituitary adenylyl cyclase activating protein receptor activity
Parent terms: is a G protein-coupled receptor activity
Aspect: molecular function
Evidence codes: IEA electronic annotation; ISS sequence or structural similarity

Genes annotated directly (2):
- ADCYAP1R1 (ADCYAP receptor type I): enables, ISS
- VIPR1 (vasoactive intestinal peptide receptor 1): enables, IEA
